genital chamber
Drosophila melanogaster, FlyBase phenotype annotations (phenotypic class, or the anatomical structure affected)

An elongate muscular pouch, the anterior part of which is the uterus, where eggs are fertilized, and the posterior part of which is the vagina, where insemination takes place during copulation (McQueen et al., 2022). It opens posteriorly through the vulva (McQueen et al., 2022).

Identifier: FBbt:00004925
Parent terms: is a ventral ectoderm derivative; is a female-specific anatomical entity; is a multicellular structure; part of adult; part of female reproductive system
Child terms with annotated genes: uterus (1)

Genes whose perturbation gives this phenotype (1):
- Debcl (Death executioner Bcl-2): Debcl<KO-unspecified> PMID:19088092

Further genes annotated to more specific terms (1):
- Oamb (Octopamine receptor in mushroom bodies)
